dentate gyrus granule cell layer
Mus musculus, Alliance of Genome Resources curated wild-type expression

Identifier: EMAPA:35276
Parent terms: is a dentate gyrus layer
Aspect: anatomical structure

Genes expressed here (244):
- Dner: (TS28, immunohistochemistry) PMID:11950833
- Cyfip1: (TS27, RNA in situ) PMID:9756361; (TS28, RNA in situ) PMID:9756361
- 4933409K07Rik (RIKEN cDNA 4933409K07 gene): (TS28, RNA in situ) PMID:16901643
- Cdh22: (TS28, RNA in situ) PMID:20723620; (TS28, RNA in situ) PMID:22102170
- B4galt2: (TS28, RNA in situ) PMID:11145975
- Gas1: (TS27, RNA in situ) PMID:11231094
- Cdh7: (TS28, RNA in situ) PMID:22102170
- Nwd1: (TS28, immunohistochemistry) PMID:30004576
- Slc1a2: (TS28, RNA in situ) PMID:8601800; (TS27, RNA in situ) PMID:8601800
- Cyp46a1: (TS28, immunohistochemistry) PMID:18241055
- Pnpla6: (TS28, RNA in situ) PMID:10640712
- Uri1: (TS28, immunohistochemistry) PMID:9878255
- Trim2: (TS28, RNA in situ) PMID:18687884
- Adgrl1: (TS28, RNA in situ) PMID:38713721; (TS27, RNA in situ) PMID:38713721
- Pcdha4: (TS28, RNA in situ) PMID:9655502
- Npy1r (neuropeptide Y receptor Y1): (TS28, RNA in situ) PMID:9722158
- Eef2k: (TS28, RNA in situ) PMID:12213630
- Shisa9: (TS28, RNA in situ) PMID:20185686
- Plxna2: (TS27, RNA in situ) PMID:11241833
- Smarca1 (SNF2 related chromatin remodeling ATPase 1): (TS28, RNA in situ) PMID:11359880
- Mbnl2: (TS28, immunohistochemistry) PMID:35606145
- Npy5r: (TS28, RNA in situ) PMID:9722158
- Ddx3x: (TS28, RNA in situ) PMID:8948440
- Rbfox3: (TS28, immunohistochemistry) PMID:22178608; (TS28, immunohistochemistry) PMID:27713499; 2 more
- Cdkl5: (TS28, immunohistochemistry) PMID:18701457
- Tcf12: (TS28, RNA in situ) PMID:10548422
- L1cam (L1 cell adhesion molecule): (TS28, RNA in situ) PMID:10103075
- Zfhx2: (TS28, RNA in situ) PMID:16257534
- Cdh20: (TS28, RNA in situ) PMID:22102170
- Cdh24: (TS27, RNA in situ) PMID:22102170; (TS28, RNA in situ) PMID:22102170
- Tnc: (TS28, RNA in situ) PMID:24154525
- Unc5c: (TS28, RNA in situ) PMID:23457482
- Zfp24: (TS28, RNA in situ) PMID:18096443; (TS27, RNA in situ) PMID:18096443
- Calb1: (TS28, immunohistochemistry) PMID:15939089; (TS28, immunohistochemistry) PMID:31521773; 3 more
- Axin2 (axin 2): (TS28, knock-in reporter) PMID:18957545
- Gad1: (TS28, RNA in situ) PMID:25322942; (TS28, immunohistochemistry) PMID:18647754
- Rrp15: (TS28, RNA in situ) PMID:17163456
- Lrrc14: (TS28, RNA in situ) PMID:19720120
- Camk1d: (TS28, RNA in situ) PMID:17056143
- Npy2r: (TS28, RNA in situ) PMID:9722158
- Ndrg2: (TS28, RNA in situ) PMID:22143493
- Pip5k1b: (TS28, RNA in situ) PMID:15018809
- Cdh12: (TS28, RNA in situ) PMID:20723620; (TS28, RNA in situ) PMID:22102170; 1 more
- Mef2d (myocyte enhancer factor 2D): (TS28, RNA in situ) PMID:8614558
- Hcn2: (TS27, immunohistochemistry) PMID:25761792; (TS28, immunohistochemistry) PMID:25761792
- Ppp1r9b: (TS28, RNA in situ) PMID:14550532
- Nr2c2: (TS28, RNA in situ) PMID:9006963
- Plagl1: (TS28, RNA in situ) PMID:11578877
- Hspb8 (heat shock protein family B (small) member 8): (TS28, RNA in situ) PMID:22213583
- Plp1: (TS28, immunohistochemistry) PMID:12966208; (TS28, immunohistochemistry) PMID:10493736
- Calu: (TS28, immunohistochemistry) PMID:22178608
- Sox4os: (TS27, RNA in situ) PMID:26802803
- Cln8: (TS27, RNA in situ) PMID:15826318
- Jph4 (junctophilin 4): (TS28, RNA in situ) PMID:14559359
- Ckap2l: (TS28, immunohistochemistry) PMID:24260314
- Fkbp15: (TS28, RNA in situ) PMID:16756961
- Tspan5: (TS27, RNA in situ) PMID:11472858
- Nanos1: (TS28, knock-in reporter) PMID:12834871
- Il17b: (TS28, RNA in situ) PMID:11738356
- Macrod2: (TS27, immunohistochemistry) PMID:30227424; (TS28, immunohistochemistry) PMID:30227424
- Cdh19: (TS27, RNA in situ) PMID:22102170; (TS28, RNA in situ) PMID:22102170
- Mapk4: (TS28, RNA in situ) PMID:20956558
- Tenm2: (TS28, RNA in situ) PMID:38713721
- Arhgap15: (TS28, RNA in situ) PMID:27713499
- Lrrtm3: (TS28, RNA in situ) PMID:12676565
- Pnck: (TS27, RNA in situ) PMID:17056143; (TS28, RNA in situ) PMID:17056143
- Abhd2: (TS28, knock-in reporter) PMID:15721306
- Pitpnc1: (TS28, RNA in situ) PMID:12562526
- Lingo1: (TS28, immunohistochemistry) PMID:18186492
- Cln3: (TS28, immunohistochemistry) PMID:25303899
- Cdh6: (TS28, RNA in situ) PMID:22102170
- Slc12a5 (solute carrier family 12, member 5): (TS27, RNA in situ) PMID:14648690; (TS28, RNA in situ) PMID:14648690
- Lrrk2 (leucine-rich repeat kinase 2): (TS28, RNA in situ) PMID:20403420; (TS27, RNA in situ) PMID:20403420
- Plxna3: (TS27, RNA in situ) PMID:11241833; (TS27, RNA in situ) PMID:11683995
- Vbp1: (TS28, RNA in situ) PMID:9931330
- Slc1a3: (TS27, RNA in situ) PMID:8601800; (TS28, RNA in situ) PMID:8601800
- Parp9: (TS28, RNA in situ) PMID:18069692
- Cul5: (TS28, knock-in reporter) PMID:30269386; (TS27, knock-in reporter) PMID:30269386
- Lrrtm4: (TS28, RNA in situ) PMID:12676565
- Pcdha10: (TS28, RNA in situ) PMID:9655502
- Gpr12: (TS28, RNA in situ) PMID:12574419
- Rtn4rl1: (TS28, RNA in situ) PMID:14664809
- Prkar1a: (TS28, RNA in situ) PMID:2619996
- Sox4: (TS28, RNA in situ) PMID:10925158; (TS28, RNA in situ) PMID:24154525
- Caln1: (TS28, RNA in situ) PMID:11286509
- Cln5 (ceroid-lipofuscinosis, neuronal 5): (TS28, immunohistochemistry) PMID:25303899
- Lrrtm2: (TS28, RNA in situ) PMID:12676565
- C030029H13Rik: (TS28, RNA in situ) PMID:16901643
- Kirrel3: (TS28, immunohistochemistry) PMID:16874800
- Rcan1: (TS28, RNA in situ) PMID:11231093
- Dixdc1: (TS28, RNA in situ) PMID:15857680
- Kcnip3: (TS28, RNA in situ) PMID:16112838; (TS28, RNA in situ) PMID:11161465
- Auts2: (TS28, immunohistochemistry) PMID:19948250; (TS28, RNA in situ) PMID:19948250
- Acsl4: (TS28, RNA in situ) PMID:10675551; (TS28, immunohistochemistry) PMID:10675551
- Cdh8: (TS28, RNA in situ) PMID:22102170; (TS27, RNA in situ) PMID:22102170
- Ern1: (TS28, RNA in situ) PMID:11146108
- Pcdha11: (TS28, RNA in situ) PMID:9655502
- Rtn4r: (TS28, RNA in situ) PMID:14664809
- Plxna4: (TS27, RNA in situ) PMID:11683995
- Prkar2a: (TS28, RNA in situ) PMID:2619996
- Ntn4: (TS28, RNA in situ) PMID:10940631
- Prmt8: (TS28, RNA in situ) PMID:17512914
- Cplx2: (TS28, immunohistochemistry) PMID:7635198
- Mef2a: (TS28, immunohistochemistry) PMID:9013788
- Emx1: (TS28, RNA in situ) PMID:8743751
- Adgrl2 (adhesion G protein-coupled receptor L2): (TS28, RNA in situ) PMID:38713721
- Kcnip1: (TS28, RNA in situ) PMID:16112838
- Kcnip2: (TS28, RNA in situ) PMID:16112838
- Hmgb1: (TS28, immunohistochemistry) PMID:12609598
- Lncenc1: (TS28, knock-in reporter) PMID:26034286
- Slc2a4: (TS28, RNA in situ) PMID:10965149
- Nexmif: (TS28, RNA in situ) PMID:22531377
- Celsr2: (TS28, RNA in situ) PMID:11850187
- Sema3c: (TS28, RNA in situ) PMID:24154525
- Camk1: (TS27, RNA in situ) PMID:17056143; (TS28, RNA in situ) PMID:17056143
- Cdh10: (TS27, RNA in situ) PMID:22102170; (TS28, RNA in situ) PMID:22102170
- Mycbp2: (TS27, RNA in situ) PMID:12036515; (TS28, RNA in situ) PMID:12036515
- Neurod1: (TS28, immunohistochemistry) PMID:24038449
- Ppp2r5b: (TS28, RNA in situ) PMID:15095873
- Ppfia1: (TS28, immunohistochemistry) PMID:21618221
- Dcx: (TS28, RNA in situ) PMID:24154525; (TS28, RNA in situ) PMID:14550532
- Ptprz1 (protein tyrosine phosphatase receptor type Z, polypeptide 1): (TS28, knock-in reporter) PMID:9655611
- Ppp1r16b (protein phosphatase 1, regulatory subunit 16B): (TS28, RNA in situ) PMID:12638124
- Epop: (TS28, RNA in situ) PMID:23180766
- Pcdha7: (TS28, RNA in situ) PMID:9655502
- Pitpnm1 (phosphatidylinositol transfer protein, membrane-associated 1): (TS28, RNA in situ) PMID:12562526
- Sox11: (TS28, RNA in situ) PMID:10925158; (TS28, RNA in situ) PMID:24154525
- Cygb: (TS28, RNA in situ) PMID:16899760
- Fez1: (TS28, immunohistochemistry) PMID:18647754
- Cd164: (TS28, RNA in situ) PMID:10491205
- Ccnd2: (TS28, immunohistochemistry) PMID:16627858
- Disc1: (TS28, immunohistochemistry) PMID:18620078; (TS28, RNA in situ) PMID:14960334
- Chl1: (TS28, RNA in situ) PMID:10103075
- Pcdha6: (TS28, RNA in situ) PMID:9655502
- Slc30a3: (TS28, RNA in situ) PMID:12401442
- Pcdha9: (TS28, RNA in situ) PMID:9655502
- Plxnb1: (TS27, RNA in situ) PMID:11683995
- Draxin (dorsal inhibitory axon guidance protein): (TS28, knock-in reporter) PMID:19808066
- Lrrtm1: (TS28, RNA in situ) PMID:12676565
- Fibcd1: (TS28, RNA in situ) PMID:35916241
- Pcna: (TS28, immunohistochemistry) PMID:10891596; (TS28, RNA in situ) PMID:10891596
- Pip5k1c: (TS28, RNA in situ) PMID:15018809
- Hcn4: (TS27, immunohistochemistry) PMID:25761792; (TS28, immunohistochemistry) PMID:25761792
- Elmo2: (TS28, RNA in situ) PMID:31521773
- Psd3: (TS28, RNA in situ) PMID:16707115
- Tenm3: (TS28, RNA in situ) PMID:38713721; (TS28, RNA in situ) PMID:12915301
- Kmt5b: (TS28, RNA in situ) PMID:36897941; (TS27, RNA in situ) PMID:36897941
- Ccnd1: (TS28, immunohistochemistry) PMID:16627858
- Maco1: (TS28, RNA in situ) PMID:15255972
- Tenm4: (TS28, RNA in situ) PMID:38713721
- Pitpnm2 (phosphatidylinositol transfer protein, membrane-associated 2): (TS28, RNA in situ) PMID:12562526
- Cdh11: (TS27, RNA in situ) PMID:22102170; (TS28, RNA in situ) PMID:22102170
- Nav1: (TS28, RNA in situ) PMID:15797708
- Pmm1: (TS28, immunohistochemistry) PMID:16115222
- Slc32a1 (solute carrier family 32 (GABA vesicular transporter), member 1): (TS28, immunohistochemistry) PMID:27713499
- Ptprd: (TS28, immunohistochemistry) PMID:27026654
- Acp2: (TS28, RNA in situ) PMID:1506664
- Cntn5: (TS28, RNA in situ) PMID:28346043
- Camk1g: (TS28, RNA in situ) PMID:17056143; (TS27, RNA in situ) PMID:17056143
- Phc2: (TS28, RNA in situ) PMID:15580621
- Fam3c: (TS28, immunohistochemistry) PMID:27256505
- Unc5b: (TS28, RNA in situ) PMID:23457482
- Pax6: (TS28, immunohistochemistry) PMID:24038449
- Adam33: (TS28, RNA in situ) PMID:11897009
- Mrtfa: (TS28, RNA in situ) PMID:16945101; (TS27, RNA in situ) PMID:16945101; 1 more
- Foxo1: (TS28, RNA in situ) PMID:16326148
- Dscam (DS cell adhesion molecule): (TS28, RNA in situ) PMID:11237714; (TS28, RNA in situ) PMID:12051741
- Pou6f1: (TS28, RNA in situ) PMID:8463278
- Nme1: (TS27, RNA in situ) PMID:17033939; (TS28, RNA in situ) PMID:17033939
- Trpc4: (TS27, RNA in situ) PMID:17345099
- Pmm2: (TS28, immunohistochemistry) PMID:16115222
- Pip4k2b: (TS28, RNA in situ) PMID:15018809
- Eml4 (echinoderm microtubule associated protein like 4): (TS28, RNA in situ) PMID:17196341
- Neo1 (neogenin): (TS28, RNA in situ) PMID:23457482; (TS28, immunohistochemistry) PMID:23457482
- Pip4k2c: (TS28, RNA in situ) PMID:15018809
- Utp3: (TS28, RNA in situ) PMID:11404095
- Jph3: (TS28, RNA in situ) PMID:14559359
- Inka2: (TS28, RNA in situ) PMID:26292052
- Nfia: (TS28, immunohistochemistry) PMID:18335562
- Prune1: (TS28, RNA in situ) PMID:17033939; (TS27, RNA in situ) PMID:17033939
- Ncam1: (TS28, immunohistochemistry) PMID:15580621
- Tenm1: (TS28, RNA in situ) PMID:38713721; (TS28, RNA in situ) PMID:12915301
- Unc5d: (TS28, RNA in situ) PMID:23457482
- Adgrl3: (TS28, RNA in situ) PMID:38713721
- Dbn1: (TS28, immunohistochemistry) PMID:33414275
- Cdnf: (TS28, immunohistochemistry) PMID:17611540
- Ndn: (TS28, immunohistochemistry) PMID:1394972
- Cdh9: (TS28, RNA in situ) PMID:22102170; (TS27, RNA in situ) PMID:22102170
- Rgma: (TS28, RNA in situ) PMID:23457482
- Sema4f: (TS28, RNA in situ) PMID:21945643
- Prox1: (TS28, knock-in reporter) PMID:17117441; (TS27, RNA in situ) PMID:11683995; 2 more
- Clcn3: (TS28, RNA in situ) PMID:7665160
- Slc17a5 (solute carrier family 17 (anion/sugar transporter), member 5): (TS28, immunohistochemistry) PMID:16023578
- Dact1: (TS28, knock-in reporter) PMID:24681206
- Ophn1: (TS28, RNA in situ) PMID:12932438
- Tiam2: (TS27, RNA in situ) PMID:11900975; (TS28, RNA in situ) PMID:11900975
- Ncs1: (TS28, RNA in situ) PMID:9030700
- Fmn2: (TS28, RNA in situ) PMID:15053972; (TS28, RNA in situ) PMID:10781961; 1 more
- Pvalb: (TS28, immunohistochemistry) PMID:25761792
- Pcdha5: (TS28, RNA in situ) PMID:9655502
- Als2: (TS28, knock-in reporter) PMID:15686953
- Igfbpl1: (TS28, RNA in situ) PMID:17175204
- Neurod2: (TS28, RNA in situ) PMID:8607837
- Elmo1: (TS28, RNA in situ) PMID:31521773
- Plppr5: (TS28, immunohistochemistry) PMID:35496908
- Gfap: (TS28, immunohistochemistry) PMID:15580621
- Pcdha12: (TS28, RNA in situ) PMID:9655502
- Brpf1: (TS28, knock-in reporter) PMID:24646517
- Ankrd6: (TS28, RNA in situ) PMID:12203740
- Crybb2: (TS28, immunohistochemistry) PMID:18385073
- Dscaml1: (TS28, RNA in situ) PMID:11453658; (TS28, RNA in situ) PMID:12051741
- Tsc22d4: (TS28, RNA in situ) PMID:15895388
- Hcn1: (TS27, immunohistochemistry) PMID:25761792; (TS28, immunohistochemistry) PMID:25761792
- Cdh18: (TS27, RNA in situ) PMID:22102170; (TS28, RNA in situ) PMID:22102170
- B4galt5: (TS28, RNA in situ) PMID:11145975
- Zfhx2os: (TS28, RNA in situ) PMID:16257534
- Unc5a (unc-5 netrin receptor A): (TS28, RNA in situ) PMID:23457482
- Elmod1: (TS28, RNA in situ) PMID:22558334
- Arx: (TS28, immunohistochemistry) PMID:14992814
- Slit3: (TS28, RNA in situ) PMID:14550534
- Slc29a4: (TS28, immunohistochemistry) PMID:17408864; (TS28, RNA in situ) PMID:17408864
- Epha5: (TS28, knock-in reporter) PMID:19326470
- Parp1: (TS28, RNA in situ) PMID:18069692
- Kcnip4: (TS28, RNA in situ) PMID:16112838
- Calb2 (calbindin 2): (TS28, immunohistochemistry) PMID:18620078
- Cd24a: (TS28, RNA in situ) PMID:24154525
- Pde11a: (TS28, immunohistochemistry) PMID:33127481
- Tnk2 (tyrosine kinase, non-receptor, 2): (TS28, RNA in situ) PMID:16750431; (TS28, immunohistochemistry) PMID:16052498
- Rgmb: (TS28, RNA in situ) PMID:23457482
- Spire1: (TS28, RNA in situ) PMID:15053972
- Manf: (TS28, RNA in situ) PMID:18718866
- Tpp1 (tripeptidyl peptidase I): (TS28, immunohistochemistry) PMID:25303899
- Gprin1: (TS28, RNA in situ) PMID:18729205
- Nes: (TS28, immunohistochemistry) PMID:24260314
- Gjc2: (TS28, RNA in situ) PMID:11160382
- Herc2: (TS28, knock-in reporter) PMID:27528230
- Septin1: (TS28, immunohistochemistry) PMID:32146512
- Tub: (TS28, RNA in situ) PMID:9700199
- Nfib: (TS28, immunohistochemistry) PMID:18335562
- Fzd9 (frizzled class receptor 9): (TS28, immunohistochemistry) PMID:15939089
- Neurog3: (TS28, RNA in situ) PMID:20235092; (TS28, immunohistochemistry) PMID:20235092; 1 more
- Rtn4rl2: (TS28, RNA in situ) PMID:14664809
- Cxcr4: (TS28, immunohistochemistry) PMID:33414275
- Mpp4: (TS28, RNA in situ) PMID:12127943
